Organism: Mus musculus
Source: Mouse Genome Informatics, Mammalian Phenotype annotations of single-gene genotypes

Genes whose perturbation gives this phenotype (6):
- Six6 (sine oculis-related homeobox 6): Six6<tm1Rsd>/Six6<tm1Rsd> PMID:12130660
- Foxn4 (forkhead box N4): Foxn4<tm1Xia>/Foxn4<tm1Xia> PMID:15363391
- Tbc1d32 (TBC1 domain family, member 32): Tbc1d32<bromi>/Tbc1d32<bromi> PMID:20159594
- Pou4f2 (POU domain, class 4, transcription factor 2): Pou4f2<tm1Nat>/Pou4f2<tm1Nat> PMID:8632990
- Ccnd1 (cyclin D1): Ccnd1<tm1Dsn>/Ccnd1<tm1Dsn> PMID:7557388; Ccnd1<tm1Wbg>/Ccnd1<tm1Wbg> PMID:15657434; Ccnd1<tm1Wbg>/Ccnd1<tm1Wbg> PMID:10380928
- Rpl24 (ribosomal protein L24): Rpl24<Bst>/Rpl24<+> PMID:9331275

Phenotype: retina hypoplasia
decrease in the number of normal cells in normal arrangement in the retina, typically resulting in decreased size
Identifier: MP:0002984
Synonyms: hypoplastic retina; retinal hypoplasia
Parent terms: is a abnormal retina morphology
